Organism: Homo sapiens
Source: MSigDB 2026.2.Hs, GO biological process

Members (9):
ARFIP1 RAB29 DOP1B PRKN MON2 USP7 LRRK2 ATP9A EIPR1

Gene list: GOBP_REGULATION_OF_RETROGRADE_TRANSPORT_ENDOSOME_TO_GOLGI
regulation of retrograde transport, endosome to Golgi
Exact source: GO:1905279
